Organism: Homo sapiens
Source: Harmonizome dataset GO Biological Process Annotations 2023
Set type: biological process
Association: gene-biological process associations from curated gene annotations
Measurement: association by literature curation

Genes (4):
- ATOH7 (atonal bHLH transcription factor 7)
- TMEM126A (transmembrane protein 126A)
- CHRNB2 (cholinergic receptor nicotinic beta 2 subunit)
- PAX2 (paired box 2)

Gene set: optic nerve development
The process whose specific outcome is the progression of the optic nerve over time, from its formation to the mature structure. The sensory optic nerve originates from the bipolar cells of the retina and conducts visual information to the brainstem. The optic nerve exits the back of the eye in the orbit, enters the optic canal, and enters the central nervous system at the optic chiasm (crossing) where the nerve fibers become the optic tract just prior to entering the hindbrain. (Gene Ontology, GO_0021554)
Link: http://amigo.geneontology.org/amigo/term/GO_0021554
